GO term: cell volume homeostasis
Species: Bos taurus
Database: Gene Ontology annotations
Description: Any process involved in maintaining the steady state of a cell's volume. The cell's volume refers to the three-dimensional space occupied by a cell.
Identifier: GO:0006884
Synonyms: regulation of cell volume
Parent terms: is a regulation of cell size; is a cellular homeostasis
Child terms with annotated genes: intracellular water homeostasis (6); negative regulation of cell volume (2)
Aspect: biological process
Evidence codes: IEA electronic annotation; ISS sequence or structural similarity

Genes annotated directly (1):
- AQP1 (aquaporin 1): involved in, ISS

Genes annotated directly: involved in, IEA (9):
A0AAF6YHR7, GPRC5B, ABCB8, A0AAA9TJD5, WNK1, CLNS1A, WNK3, OXSR1, CCDC51

Further genes annotated to more specific terms (6):
- KCNMA1 (potassium calcium-activated channel subfamily M alpha 1)
- SCT (secretin)
- CLCN3 (chloride voltage-gated channel 3)
- AQP12 (aquaporin 12)
- CLN3 (CLN3 lysosomal/endosomal transmembrane protein, battenin)
- AQP4 (aquaporin 4)
